# VSX2 (visual system homeobox 2)

Organism: Homo sapiens
Source: ChEA3 tissue library, heart
Content: genes co-expressed with the factor in samples of this tissue

Co-expressed genes (300):
BRWD1P1, AZGP1P2, OTX2P1, FOXR2, EIF4EP5, SUMO1P1, OR52R1, STMN1P2, MTCO1P7, NPAP1P4, RP11-8J9.5, RP11-575M4.1, RP11-164C12.1, CST13P, OR51A3P, CTD-2533K21.3, OR51F2, TERF1P3, RP11-366M4.14, RP13-644M16.1, OR51T1, ODF1, RP11-815J4.5, HOXD12, HELT,
SPATA31A1, CKS1BP5, OR51F1, OR51N1P, SMUG1P1, CTC-518B2.8, OR51A4, RP4-555N2.4, TEDDM2P, OR51G2, RAD23BP2, OR52M1, AC010095.6, HLA-DPA2, EEF1GP6, RP11-169K19.1, RP11-958J22.2, CYCSP48, ENSAP1, FAM8A5P, RP11-758G22.1, OR51A8P, OR5AM1P, TMEM248P1, RP11-393K19.1,
GPR31, RP1-85D24.2, HS3ST6, TMBIM7P, OR52M2P, AC011155.1, OR52Y1P, RP11-402P6.6, BLOC1S2P1, RP1-37N7.5, RP11-290L1.7, KRTAP19-1, SOCS2P2, RP11-440D17.2, OR51S1, AC023449.2, NEFMP1, GSC2, AC079809.2, RP11-97F8.1, KRABD5P1, CTD-2244C20.1, LL0XNC01-37G1.2, RP11-779O18.4, TGM6,
RP4-724P12.1, HLA-S, PRSS3P3, RP11-345E19.2, OR51H1, CTC-394G3.1, MAGEB16, C1QBPP1, IQCF4P, RP11-164N20.2, UBE2WP1, OR1N2, MARK2P5, AC005229.7, FRG2EP, RP11-467N20.7, HNRNPA1P18, PFN3, RP11-690D19.4, VTA1P2, BCRP9, ATP5MC1P6, HPRT1P3, CSTP1, RP11-1J4.1,
RP11-344N17.12, RP11-643A5.1, CTD-2324A24.2, RP11-804M7.2, AC127383.1, FARSBP1, RP11-322A17.1, PRPF38AP1, PRDM13, MRPS33P3, OR51A6P, RPA2P1, CTD-2060F24.1, AC002486.3, EIF3KP3, RP11-396C23.3, RP11-111A24.2, RP11-510I6.3, RP11-265G8.3, KRTAP19-8, ADAD1P2, GOT2P1, CDK5P1, IGHV1-67, IGLV3-32,
HMGB3P11, ADIPOR1P1, RP11-64C12.7, SEPHS1P7, RP11-20B24.3, SNRPCP15, GPR139, CACNG5, USP17L17, RP11-169L17.5, NDFIP1P1, RPL17P35, TUBB4BP3, NDUFA12P1, AC016727.3, RP11-232D9.4, CH17-38B12.4, PRR23A, TRGVA, GJA8, AC136896.2, IGLVIV-59, OR51A5P, OR52J2P, CTAG1B,
AC091069.1, SDAD1P3, KRT8P28, VTI1BP3, RP1-73A14.1, PTP4A1P7, MAPKAPK5P1, PHB1P16, OR51D1, MBD3L2, AC002127.2, MTCO3P27, MTND3P9, AP000351.13, RP11-395B20.2, TRBJ2-4, RP11-325O24.2, OR51F3P, IGLV5-48, RP11-413N13.1, RP11-534P19.1, RP11-706C16.13, LL22NC03-24A12.8, IGLV1-62, RP11-616M22.9,
KRTAP4-6, AP000593.5, AC018693.5, AC007326.9, RP1-288M22.1, KRTAP19-6, TDGP1, HLA-P, TRBJ2-6, RP5-1128N12.2, KB-1562D12.3, TRAPPC2P2, KB-1410C5.4, IGLV3-13, CTD-2132H18.3, AC079199.2, SPATA31A5, RP11-361A23.3, RP1-172N19.4, IFNA14, GAPDHP26, RP13-379L11.3, AP000351.4, DPPA2P2, RP4-785J1.1,
RP4-801G22.2, PABPC1P13, TRBV4-2, TRAJ29, ARL6IP1P1, CTD-2347I17.1, LALBA, RP11-325O24.1, AC006989.2, CICP1, RP11-335E8.1, TSPY13P, RP5-1168A5.1, KRTAP10-12, RPL12P46, OR5H8, SEMG2, RP11-274E7.1, RP11-76H14.5, CTD-2017D15.1, CUBNP1, RP11-363E6.1, RP11-640A1.4, OR10H1, CTD-2315A10.2,
ARL2BPP2, RP11-183C12.1, AC007253.1, DEFB107B, USP17L19, RP13-77O11.11, OR5D17P, RFC5P1, RP11-410C4.1, VN1R76P, CRYGA, RP13-926M18.1, SNAI1P1, OR51A1P, TRBJ2-2, AC008834.2, TMF1P1, MYCLP1, TIMM8BP1, CLPSL1, RPL5P2, TIMM17BP1, GU182343.5, RP4-576H24.5, RPS27P26,
OR52A4P, GAPDHP57, RP11-864G5.7, RP11-22C8.1, FABP5P4, CYCSP41, RPS19P6, RP11-810H18.1, AC013410.2, RP11-306K13.1, NDUFA5P12, RP11-90P16.1, CTD-2571E19.3, POU5F1P2, OR52A5, DNAJB3P, RP11-14J7.7, RP4-604G5.3, RP11-123J14.4, DEFB105A, OFD1P12Y, OR52E3P, RP11-474L11.3, RP6-204F4.2, GML,
GXYLT1P2, OR51A7, RP11-642E20.2, HMGN2P13, RP11-146P2.1, CTB-179I1.3, DASS-312M4.10, AC062016.2, RP11-42L13.3, DUTP3, TRBV6-7, TUBB8P10, OR5H3P, KRTAP8-1, TPRX2, LCE2A, CSTP2, MAGEB5, OR4D10, OR4K15, POTEB2, PRELID3BP2, RP11-14J7.1, RP3-406C18.1, SERPINE4P
